Q8T9D1 (part 2 of 2)
Drosophila melanogaster, GTRD 18.06

Method: at least one ChIP-seq meta-cluster of the factor in the promoter, -1000 to +100 bp from the transcription start site

Bound genes, continued:
GAA1, Gabat, GABPI, Gale, Galk, galla-1, galla-2, Galphai, Galphao, Galphaq, Galphas, GalT1, gammaCOP, gammaTub37C, GAPcenA, Gapdh1, GAPsec, Gapvd1, Gar1, garz, Gas41, GatA, GATAd, GatB, GatC,
gb, gbb, Gbeta13F, Gbeta76C, GC1, GCC185, GckIII, gcl, Gclc, Gclm, Gcn2, GCS1, GCS2alpha, GCS2beta, Gdap2, Gdi, gdl, Ge-1, gek, Gem2, geminin, Gen, Gfat2, gfzf, Gga,
Ggamma1, ghi, Gint3, Girdin, Git, Gk2, gkt, GLaz, GlcAT-I, GlcAT-S, GlcT, glec, Glg1, GlnRS, glo, Glo1, glu, GluProRS, Glyat, GlyRS, Glys, GM130, Gmer, GMF, Gmppb,
GNBP3, Gnf1, Gnpat, Gnptab, gny, goe, Golgin104, Golgin245, Golgin97, Gorab, Gos28, Gp150, Gp210, Gp93, Gpat4, Gpdh1, Gpdh3, gpp, Gprk1, Gprk2, Gr63a, Gr97a, Graf, GramD1B, Grasp65,
grau, Grip71, Grip75, Grip84, Grip91, gro, grp, Grp170, grsm, GstE14, GstO1, Gtpx, gudu, Gug, gukh, gus, gw, gwl, GXIVsPLA2, Gyc76C, Gyf, gzl, H, Hacd2, Hacl,
Hakai, hang, Hap40, Haspin, Hat1, hay, HBS1, Hcf, Hcs, hd, HDAC1, HDAC3, HDAC4, HDAC6, hdm, hebe, Hecw, heix, Hel25E, Hel89B, Helz, Hem, HemK1, HemK2, Hen1,
hep, heph, her, HERC2, Herc4, Herp, Hers, Hexim, hfp, hfw, Hgsnat, Hil, Hinfp, HINT1, HIP, HIP-R, Hip1, Hip14, Hipk, HIPP1, Hira, His2Av, His3.3A, His3.3B, His4r,
HisCl1, HisRS, hiw, Hmbs, Hmgcr, Hml, Hmt-1, Hmt4-20, Hmu, hng1, HnRNP-K, Ho, hob, homer, hook, hop, Hou, how, HP1b, HP1c, HP4, HP5, Hph, hpo, hppy,
Hpr1, hpRNA:CR18854, hpRNA:CR33940, HPS1, HPS4, Hr39, Hr78, Hr96, Hrb27C, Hrb87F, Hrb98DE, hrg, hrm, Hrs, Hs2st, Hs6st, Hsc70-4, Hsc70-5, Hsdl2, Hsepi, Hsf, Hsl, Hsp110, Hsp60A, Hsp68,
Hsp83, HSPC300, htk, HtrA2, hts, htt, Hus1-like, HUWE1, Hyccin, hyd, Hydr1, Hydr2, Hyls1, hyx, I-2, Ice1, Ice2, icln, ida, idc, Ide, Idh3a, Idh3b, Idh3g, Idi,
if, ifc, Ifrd1, IFT43, IFT52, IFT57, ihog, IKKbeta, IKKepsilon, IleRS, Ilk, imd, Iml1, inaE, inc, Incenp, indra, Ing3, Ing5, Ino80, INPP5E, InR, IntS1, IntS10, IntS11,
IntS14, IntS2, IntS3, IntS4, IntS6, IntS8, Invadolysin, Ip259, IPIP, Ipk1, Ipk2, iPLA2-VIA, Ipo9, Ipp, Ir60b, Ir60e, Ir76a, Irbp18, Irc, Ire1, Irp-1A, Irp-1B, Iru, Isha, Iswi,
Itgbn, jagn, janA, janB, jar, Jarid2, Jasper, JhI-21, jigr1, JIL-1, JMJD4, JMJD6, Jon65Ai, Josd, Jra, JTBR, jub, jumu, Jupiter, jvl, Jwa, Kap-alpha1, Kap-alpha3, Kap3, Karybeta3,
Kat60, kat80, kcc, Kdm3, Kdm4B, Kdm5, kdn, Kdsr, Keap1, kel, ken, kermit, key, Khc, Khc-73, kibra, Kif3C, kin17, kis, klar, Klc, KLHL18, Klp10A, Klp31E, Klp64D,
Klp67A, Klp98A, Kmn1, Kmn2, koi, Kots, Kpc1, Kpc2, Kr-h2, kra, kri, krimp, Krn, KrT95D, krz, ksh, ksr, kst, kto, Ku80, kug, kuk, Kul, kuz, Kyat,
kz, l(1)10Bb, l(1)G0289, l(1)G0320, l(2)05287, l(2)05714, l(2)34Fd, l(2)37Bb, l(2)dtl, l(2)gd1, l(2)k01209, l(2)k05819, l(2)k09022, l(2)k09848, l(2)k09913, l(2)k10201, l(2)k14505, l(3)04053, l(3)05822, l(3)07882, l(3)72Dn, l(3)73Ah, l(3)76BDm, l(3)87Df, l(3)mbt,
l(3)psg2, La, Lac, lace, Lam, Lamp1, Lamtor1, Lamtor2, Lamtor4, LanB1, lap, Lap1, Lar, lark, larp, Larp4B, Larp7, Las, Lasp, lbk, LBR, Lcp9, Ldaf1, ldbr, lds,
lectin-22C, Letm1, LeuRS-m, levy, lgs, Lhr, lic, lig, lili, lilli, LIMK1, lin, lin-52, Lint-1, Lint-O, Liprin-alpha, Liprin-beta, Lipt1, Lipt2, Lis-1, Lk6, Lkb1, lmgA, lmgB, Lmpt,
lncRNA:CR32368, lncRNA:CR32582, lncRNA:CR33963, lncRNA:CR41257, lncRNA:CR42646, lncRNA:CR42657, lncRNA:CR42861, lncRNA:CR43130, lncRNA:CR43144, lncRNA:CR43148, lncRNA:CR43241, lncRNA:CR43242, lncRNA:CR43496, lncRNA:CR43685, lncRNA:CR43686, lncRNA:CR43765, lncRNA:CR43808, lncRNA:CR43830, lncRNA:CR43857, lncRNA:CR43918, lncRNA:CR43958, lncRNA:CR43967, lncRNA:CR43995, lncRNA:CR44068, lncRNA:CR44078,
lncRNA:CR44092, lncRNA:CR44103, lncRNA:CR44127, lncRNA:CR44209, lncRNA:CR44294, lncRNA:CR44392, lncRNA:CR44417, lncRNA:CR44440, lncRNA:CR44441, lncRNA:CR44458, lncRNA:CR44517, lncRNA:CR44536, lncRNA:CR44556, lncRNA:CR44712, lncRNA:CR44759, lncRNA:CR44784, lncRNA:CR44809, lncRNA:CR44814, lncRNA:CR44895, lncRNA:CR44966, lncRNA:CR44986, lncRNA:CR44994, lncRNA:CR45181, lncRNA:CR45187, lncRNA:CR45212,
lncRNA:CR45215, lncRNA:CR45221, lncRNA:CR45297, lncRNA:CR45321, lncRNA:CR45433, lncRNA:CR45444, lncRNA:CR45463, lncRNA:CR45471, lncRNA:CR45472, lncRNA:CR45473, lncRNA:CR45474, lncRNA:CR45475, lncRNA:CR45478, lncRNA:CR45517, lncRNA:CR45530, lncRNA:CR45618, lncRNA:CR45632, lncRNA:CR45660, lncRNA:CR45670, lncRNA:CR45717, lncRNA:CR45939, lncRNA:CR45973, lncRNA:CR46064, lncRNA:CR46085, lncRNA:CR46119,
lncRNA:CR46258, lncRNA:CR46268, lncRNA:Hsromega, lncRNA:roX2, Lnk, Lnpk, loco, loj, lolal, lost, LPCAT, Lpin, Lpt, lqf, lqfR, Lrch, LRP1, Lrp4, LRR, Lrr47, Lrrk, Lsd-1, LSm1, Lsm10, Lsm12a,
LSm7, Lst8, Ltn1, LTV1, lute, lva, lwr, LysRS, Lztr1, m-cup, M6, Mad, Mad1, mad2, Madm, maf-S, Maf1, Magi, mago, magu, mahe, mahj, mam, MAN1, Manf,
Map205, Map60, MAPk-Ak2, Mapmodulin, Marf, Marf1, mars, mask, Mat1, mats, Mau2, Max, mbc, MBD-R2, mbf1, Mbs, mbt, Mccc1, Mcm10, Mcm2, Mcm3, Mcm5, Mcm6, Mco4, MCPH1,
Mcr, MCTS1, MCU, Mdh1, Mdh2, mdlc, mdu, me31B, Med, MED1, MED10, MED14, MED16, MED17, MED19, MED20, MED21, MED22, MED23, MED24, MED25, MED26, MED27, MED28, MED30,
MED31, MED4, MED6, MED7, MED8, MED9, Mef2, mEFG1, mEFTs, Megf8, mei-217, mei-218, mei-38, mei-41, mei-P22, mei-P26, mei-S332, mei-W68, Meics, meigo, Mekk1, Meltrin, Membrin, Men-b, MEP-1,
Mer, MESK2, MESR4, MESR6, Mettl14, Mettl2, Mettl3, Mettl5, Mfap1, Mfe2, mfrn, MFS10, MFS16, MFS17, MFS3, Mgat1, Mgat2, Mgat4a, mge, Mgtor, mh, Mhcl, mi, Mi-2, mia,
mib1, mib2, Mic26-27, Mical, MICAL-like, Miga, milt, mim, Mink, mino, mio, mip120, mip130, mip40, mir-11182, mir-2496, mir-2501, mir-303, mir-308, mir-318, mir-3641, mir-3643, mir-3645, mir-4910, mir-4911,
mir-4912, mir-4918, mir-4942, mir-4949, mir-4974, mir-4980, mir-9380, mir-9384, mir-982, mir-994, mir-995, Miro, Mis12, Mitofilin, mkg-p, Mkk4, Mkp, MKP-4, Mkrn1, Mks1, Mlc-c, mldr, MME1, Mms19, mms4,
mmy, Mnat9, mnb, MnM, Mnn1, Mnt, Mo25, Mob2, Mob4, Moca-cyp, Mocs1, Mocs2A, Mocs2B, mod, mod(mdg4), modSP, Moe, mof, moi, Mondo, mop, mor, mora, morgue, Mov10,
Mpc1, Mpcp2, Mpp6, Mppe, Mps1, mr, mRF1, MRG15, MrgBP, Mrgn1, mri, mrj, Mrm2, mrn, mRNA-cap, MRP, mRpL1, mRpL10, mRpL11, mRpL12, mRpL13, mRpL15, mRpL16, mRpL17, mRpL18,
mRpL19, mRpL2, mRpL22, mRpL23, mRpL3, mRpL33, mRpL34, mRpL35, mRpL37, mRpL38, mRpL39, mRpL4, mRpL40, mRpL41, mRpL42, mRpL43, mRpL47, mRpL48, mRpL49, mRpL50, mRpL52, mRpL53, mRpL55, mRpL9, mRpS11,
mRpS14, mRpS16, mRpS17, mRpS18A, mRpS18C, mRpS21, mRpS22, mRpS23, mRpS25, mRpS29, mRpS30, mRpS6, mRpS7, Mrtf, mrva, msb1l, MSBP, Msh6, msk, msl-1, msl-2, msl-3, msn, msps, Mst85C,
Mt2, MTA1-like, Mtap, Mtch, mtd, mTerf3, mTerf5, MTF-1, mtgo, mth, mthl1, mthl14, mthl15, mthl2, Mtl, Mtmr6, MtnA, mTor, Mtpalpha, MTPAP, Mtpbeta, Mtr4, mts, mtsh, mtSSB,
mTTF, muc, mud, Mul1, Mur2B, mus101, mus201, mus301, mus312, mus81, mute, Muted, Mvb12, Mvd, Mvk, Mvl, mxc, mxt, Myb, Mybbp1A, myd, Myd88, myo, Myo31DF, Myo61F,
MYPT-75D, mys, Myt1, N, Naa15-16, Naa20A, Naa30A, Naa40, Naa60, Naa80, Nab2, Nacalpha, nAChRbeta3, NaCP60E, Nadk1a, Nadk1b, Nadk2, Nadsyn, Nak, nan, nanos, NANS, Nap1, NaPi-III, Nasp,
NAT1, Naus, Naxe, nbs, Nca, ncd, nclb, ncm, Ncoa6, Nct, ND-13B, ND-15, ND-18, ND-19, ND-20, ND-23, ND-24, ND-30, ND-39, ND-49, ND-51, ND-75, ND-ACP, ND-AGGG, ND-B12,
ND-B14.5A, ND-B14.5B, ND-B15, ND-B16.6, ND-B17, ND-B18, ND-B22, ND-B8, ND-MLRQ, ND-MNLL, ND-MWFE, ND-PDSW, ND-SGDH, Ndae1, Ndc1, Ndc80, Ndf, Ndfip, NdufA3, NdufV3, neb, Neb-cGP, Nedd4, Nedd8, nej,
Nelf-A, NELF-B, Nelf-E, Nemp, nemy, Neos, Nep1, Nep7, Nepl8, nero, nes, nesd, neur, Nf-YA, Nf-YB, Nf-YC, Nf1, NFAT, Nhe3, NHP2, Nin, NiPp1, Nipped-A, Nipped-B, Nipsnap,
NKAIN, Nle, Nlp, nmd, Nmda1, Nmdmc, nmdyn-D6, Nmnat, nmo, Nmt, Nnf1a, Nnk, Noa36, nocte, nod, noi, nom, Non1, Non2, Non3, nonA, nonA-l, nonC, Nop10, Nop17l,
Nop56, Nop60B, nopo, Nopp140, norpA, Not1, Not11, Not3, Npc1a, Npc2e, Nph, Npl4, Nprl2, Nprl3, Nrd1, Nrg, Nrx-IV, Ns1, Ns2, Ns3, NSD, Nse1, Nse4, Nsf2, nsl1,
nSMase, Nsun2, Nt5a, Nt5c, Ntan1, ntc, Ntf-2, Ntf-2r, Nthl1, NTPase, NtR, Nuak, Nubp2, Nubpl, NUCB1, nudC, nudE, nuf, Nuf2, Nufip, Nulp1, Nup133, Nup153, Nup188, Nup205,
Nup214, Nup35, Nup358, Nup37, Nup43, Nup44A, Nup50, Nup54, Nup58, Nup62, Nup75, Nup93-1, Nup93-2, Nup98-96, Nurf-38, nwk, nxf2, Nxf3, Nxt1, oaf, Oatp30B, obe, Obp47b, Obp93a, Ocrl,
Oda, Odj, Oga, Ogdh, Ogg1, okr, omd, Opa1, Opbp, opm, or, Or67b, Or9a, Orai, orb2, Orc2, Orc3, Orc4, Orc5, Orcokinin, ORMDL, Orp8, osa, Osbp, Oseg1,
osi, Ost48, OstDelta, Ostgamma, Ote, ova, ox, OXA1L, oys, p, p115, p120ctn, p23, p24-1, P32, p38b, p47, p53, P58IPK, P5CDh1, P5cr, P5cr-2, pAbp, Pabp2, pad,
Paf-AHalpha, pain, Paip1, Paip2, Pak, Pak3, Pal1, pall, PAN2, PAN3, Panx, papi, PAPLA1, Papst2, par-1, par-6, Parg, Paris, park, Parp1, parvin, pasi1, pasi2, Pask, Past1,
Pat1, Patj, Patr-1, Patronin, Patsas, pav, Pax, Pbgs, pbl, Pbp49, Pbp95, Pc, Pcf11, pch2, PCID2, Pcif1, Pcl, pcm, PCNA, PCNA2, pcs, pcx, Pcyt1, PDCD-5, Pdcd4,
Pde11, Pde9, Pdhb, Pdk, Pdp, pds5, Pdss2, PDZ-GEF, pea, Pect, Pef, PEK, pen-2, peng, Pep, Pex10, Pex11c, Pex12, Pex13, Pex14, Pex16, Pex19, Pex2, Pex3, Pex5,
Pex6, Pez, Pfdn1, Pfdn4, Pfdn5, Pfdn6, Pfrx, Pgam5, Pgant1, Pgant5, Pgant6, PGAP1, PGAP2, PGAP3, PGAP5, Pgd, Pgi, Pgk, Pgls, Pglym78, Pgm2a, PGRP-LD, PGRP-LE, PGS1, Phae1,
Phb1, Phb2, PheRS-m, Phf5a, Phf7, PhKgamma, Phm, Phs, phtf, PI31, Pi3K21B, Pi3K68D, Pi3K92E, Pi4KIIIalpha, pic, PICK1, pico, pie, Piezo, Pif1, Pif1A, Pif1B, PIG-B, PIG-C, PIG-H,
PIG-K, PIG-L, PIG-N, PIG-O, PIG-Q, PIG-T, PIG-U, PIG-V, PIG-Wa, PIG-Wb, PIG-Z, pigeon, pigs, Pih1D1, pim, Pink1, Pino, PIP4K, pippin, pira, Pis, Pisd, pit, pita, Pits,
pix, Pka-C1, Pka-C3, Pka-R1, Pka-R2, pkaap, Pkc98E, Pkn, Plap, Plc21C, Pldn, Plekhm1, PlexA, PlexB, Pli, pll, Plod, Plp, plu, plx, PMCA, Pmi, Pmm2, Pms2, pn,
Pngl, PNKP, Pnn, PNPase, pns, pnut, Poc1, pod1, poe, Pof, PolA1, PolA2, PolD1, PolD3, POLDIP2, PolE1, PolE2, PolE4, PolG2, PolH, PolI, polo, PolQ, Polr1C, Polr1D,
Polr1E, Polr1F, Polr1H, Polr2A, Polr2B, Polr2C, Polr2D, Polr2E, Polr2F, Polr2H, Polr2I, Polr2J, Polr2K, Polr2L, Polr2M, Polr3A, Polr3E, Polr3F, Polr3I, PolrMT, polybromo, PolZ1, PolZ2, Pomp, Pop1,
Pop2, Pop4, Pop5, por, porin, POSH, Pp1-87B, Pp1alpha-96A, Pp2A-29B, Pp2B-14D, Pp2C1, Pp4-19C, ppan, Ppat-Dpck, Ppcdc, Ppcs, ppk29, ppk5, ppl, Ppox, PPP1R15, PPP4R2r, pps, Ppt1, Ppt2,
PpV, pr, prage, PRAS40, Prat, prd1, pre-mod(mdg4)-AA, pre-mod(mdg4)-AB, pre-mod(mdg4)-AD, pre-mod(mdg4)-AE, pre-mod(mdg4)-B, pre-mod(mdg4)-C, pre-mod(mdg4)-E, pre-mod(mdg4)-G, pre-mod(mdg4)-H, pre-mod(mdg4)-I, pre-mod(mdg4)-J, pre-mod(mdg4)-K, pre-mod(mdg4)-L, pre-mod(mdg4)-N, pre-mod(mdg4)-O, pre-mod(mdg4)-P, pre-mod(mdg4)-T, pre-mod(mdg4)-U, pre-mod(mdg4)-V,
pre-mod(mdg4)-W, pre-mod(mdg4)-X, pre-mod(mdg4)-Y, pre-mod(mdg4)-Z, prel, Prestin, prg, primo-1, PRL-1, prod, promL, Prosalpha2, Prosalpha3, Prosalpha4, Prosalpha5, Prosalpha6, Prosalpha7, Prosap, Prosbeta1, Prosbeta2, Prosbeta2R2, Prosbeta3, Prosbeta5, Prosbeta6, Prosbeta7,
Prp19, Prp3, Prp31, Prp38, Prp39, Prp40, Prp4k, Prp5, Prp6, Prp8, Prtl99C, prtp, Prx2, Prx3, Prx4, Prx5, Prx6a, Psa, Psf1, Psf2, Psf3, Psi, psidin, PSMG1, Psn,
psq, pst, Pten, pths, Ptip, PTP-ER, Ptp10D, Ptp4E, Ptp52F, Ptp61F, Ptp69D, Ptpa, Ptpmeg, puc, puf, pug, pum, puml, Pur-alpha, Pus1, Pus10, Pus7, put, Pvr, px,
Pxt, pygo, PyK, Pym, pzg, QIL1, qkr54B, qkr58E-1, qkr58E-2, qkr58E-3, qm, qtc, r, r-l, r2d2, Rab1, Rab10, Rab11, Rab14, Rab18, Rab19, Rab2, Rab21, Rab23, Rab26,
Rab27, Rab30, Rab35, Rab39, Rab3GAP1, Rab4, Rab40, Rab5, Rab6, Rab7, Rab8, Rabex-5, RabGGTa, RabGGTb, RabX1, Rac1, Rack1, Rad23, rad50, Rad60, Rae1, Raf, RAF2, RagA-B, RagC-D,
Rai1, Rala, RalGPS, Ran, Ranbp16, Ranbp21, RanBP3, RanBPM, RanGAP, Rap1, raptor, ras, Ras64B, Ras85D, raskol, Rassf, RASSF8, Rat1, Ravus, rb, Rb97D, Rbbp5, Rbcn-3A, Rbcn-3B, Rbf,
Rbf2, Rbfox1, Rbm13, Rbp1, Rbp1-like, Rbpn-5, Rbsn-5, Rca1, Rcc1, Rcd-1, Rcd1, Rcd2, Rcd4, Rcd5, rdgA, rdgBbeta, rdx, Reck, RecQ4, RecQ5, red, ReepA, ReepB, Reepl1, ref(2)P,
Ref1, REG, Regnase-1, regucalcin, Rel, Remo, rempA, Reps, REPTOR, REPTOR-BP, retm, Rev1, RfC38, RfC4, RFeSP, Rfx, rg, rgr, Rh4, Rhau, rhea, Rheb, rho-7, Rho1, RhoBTB,
RhoGAP100F, RhoGAP15B, RhoGAP19D, RhoGAP1A, RhoGAP54D, RhoGAP68F, RhoGAP71E, RhoGAP92B, RhoGAP93B, RhoGAPp190, RhoGDI, RhoGEF3, RhoGEF4, RhoU, Ric, RIC-3, ric8a, Rich, rictor, Rif1, rig, Rilpl, Rim2, rin, Rint1,
RIOK2, Rip11, Ripalpha, rl, Rlb1, Rlip, RluA-2, Rm62, Rme-8, RN-tre, RNASEK, RNaseX25, Rnb, Rnf11, Rnf146, RNF220, rngo, rnh1, rno, Rnp4F, ro, robl, robls54B, robo1, Roc1a,
Roc2, rod, Roe1, roh, Rok, Rop, roq, row, Rox8, RPA1, rpk, RpL10, RpL10Ab, RpL11, RpL12, RpL13, RpL13A, RpL14, RpL15, RpL17, RpL18, RpL18A, RpL19, RpL21, RpL22,
RpL23, RpL23A, RpL24, RpL24-like, RpL26, RpL27, RpL27A, RpL28, RpL29, RpL3, RpL30, RpL31, RpL32, RpL34a, RpL34b, RpL35, RpL35A, RpL36, RpL36A, RpL37-1, RpL37A, RpL38, RpL4, RpL40, RpL41,
RpL5, RpL6, RpL7, RpL7-like, RpL7A, RpL8, RpLP0, RpLP0-like, RpLP1, RpLP2, Rpn1, Rpn10, Rpn11, Rpn12, Rpn13, Rpn2, Rpn3, Rpn5, Rpn6, Rpn7, Rpn9, Rpp14a, Rpp14b, Rpp20, Rpp21,
Rpp25, Rpp30, RpS10b, RpS11, RpS13, RpS14a, RpS14b, RpS15, RpS15Aa, RpS15Ab, RpS16, RpS17, RpS18, RpS19a, RpS2, RpS20, RpS21, RpS23, RpS24, RpS25, RpS26, RpS27, RpS27A, RpS28a, RpS28b,
RpS29, RpS3, RpS30, RpS3A, RpS4, RpS5a, RpS6, RpS7, RpS8, RpS9, Rpt1, Rpt2, Rpt3, Rpt4, Rpt5, Rpt6, Rpt6R, Rrp42, Rrp45, Rrp46, Rrp47, Rrp5, Rrp6, Rs1, Rsf1,
rswl, Rtc1, RtcB, Rtel1, Rtf1, RtGEF, Rtnl1, rtv, Rubicon, rudhira, rumi, rump, rush, rut, rux, RYBP, S, S1P, S2P, S6k, S6kII, S6KL, SA1, Sac1, Saf-B,
Saf6, SAK, Sam-S, SamDC, Sans, Sap-r, Sap130, Sap30, Sar1, Sara, Sas-4, Sas-6, Sas10, sau, sav, sax, Saysd1, sba, Sbat, Sbf, sbm, sbr, Sc2, SC35, scaf6,
SCaMC, Scamp, SCAP, SCAR, scaRNA:MeU5-C46, scaRNA:MeU5-G38, SCCRO, SCCRO3, SCCRO4, Sce, sced, Scgalpha, Scgbeta, schlank, Scm, scny, Scox, ScpX, scra, scramb1, scrib, Scsalpha1, ScsbetaA, ScsbetaG, scu,
Sdc, Sdhaf3, SdhB, SdhBL, SdhC, SdhD, sds22, Sec13, Sec16, Sec20, Sec23, Sec24AB, Sec24CD, Sec3, Sec31, Sec61alpha, Sec61beta, Sec61gamma, Sec63, Sec71, Sec8, Secp43, SecS, sei, sel,
SelG, SelR, SelT, Sem1, Sema1b, Sema2a, senju, Septin1, Septin2, Septin4, SERCA, Serinc, SerT, sesB, Set, Set1, Set2, Set8, Setd3, Setx, sev, SF1, SF2, Sf3a1, Sf3a2,
Sf3b1, Sf3b2, Sf3b3, Sf3b6, sfl, Sfmbt, Sfp26Ad, Sfxn2, Sgf11, Sgf29, sgg, sgl, Sgt, Sgt1, SH3PX1, shams, Shc, shg, shi, shop, shot, shrb, shtd, shv, sicily,
sick, side-VII, sigmar, Sik3, Sil1, sima, simj, Sin1, Sin3A, sina, sip3, Sirt1, Sirt2, Sirt4, Sirt7, Sirup, siz, skd, Ski6, Skp2, SkpA, SkpB, sktl, sky, sl,
Slbp, Slc25A46a, Sld5, sle, slgA, Slh, sli, slim, Slip1, SLIRP2, sll, Slmap, slmb, slmo, slo, slpr, Slu7, slv, slx1, smash, SMC1, SMC2, SMC3, SMC6, SmD1,
SmD2, SmD3, SmE, SmF, smg, Smg5, Smg6, smid, Smn, smo, Smox, Sms, SMSr, Smug, Smurf, Smyd4-1, Smyd4-4, Smyd5, snama, Snap29, Snapin, sncRNA:204, sncRNA:641, sncRNA:649, sncRNA:CR43603,
snf, SNF4Agamma, sno, Snoo, snoRNA:229, snoRNA:2R:9445205, snoRNA:2R:9445410, snoRNA:gcl-a, snoRNA:M, snoRNA:Me18S-A1576, snoRNA:Me18S-A469, snoRNA:Me18S-C1096, snoRNA:Me18S-C1366, snoRNA:Me18S-C1831, snoRNA:Me18S-C419, snoRNA:Me18S-G1620, snoRNA:Me18S-U1356a, snoRNA:Me18S-U1356b, snoRNA:Me28S-A2113, snoRNA:Me28S-A774a, snoRNA:Me28S-A774b, snoRNA:Me28S-C2645a, snoRNA:Me28S-C2645b, snoRNA:Me28S-C2645c, snoRNA:Me28S-C3227a,
snoRNA:Me28S-C3227b, snoRNA:Me28S-G2173, snoRNA:Me28S-G3081a, snoRNA:Me28S-G3253, snoRNA:Me28S-G3255a, snoRNA:Me28S-G980, snoRNA:Me28S-U2134a, snoRNA:Me28S-U2134b, snoRNA:Me28S-U3344a, snoRNA:MeU6-A47, snoRNA:Or-aca2, snoRNA:Or-aca5, snoRNA:Or-CD11a, snoRNA:Or-CD11b, snoRNA:Or-CD11c, snoRNA:Or-CD8, snoRNA:Psi18S-1086, snoRNA:Psi18S-1275, snoRNA:Psi18S-1295, snoRNA:Psi18S-920, snoRNA:Psi18S-996, snoRNA:Psi28S-1153, snoRNA:Psi28S-1175a, snoRNA:Psi28S-1232, snoRNA:Psi28S-2444,
snoRNA:Psi28S-2562, snoRNA:Psi28S-2626, snoRNA:Psi28S-2648, snoRNA:Psi28S-2949, snoRNA:Psi28S-3308, snoRNA:SC35-b, snoRNA:U14:30Ea, snoRNA:U49:66Da, Snp, Snrk, snRNA:U5:35D, snRNP-U1-70K, snRNP-U1-C, SNRPG, Snx1, Snx16, Snx27, Snx3, snz, Socs16D, Socs36E, Socs44A, Sod1, sofe, sol,
solo, Son, sordd1, Sos, Sou, sowah, Sox102F, SoYb, sp3, spag, spas, Spase12, Spase22-23, Spase25, Spc105R, Spc25, spd-2, spdi, SpdS, Spec2, spel1, spen, Spf30, Spf45, spg,
Spg7, spi, spict, spin, Spindly, spirit, Sply, Spn, spn-A, spn-B, spn-E, Spn27A, Spn55B, Spn88Ea, Spn88Eb, spoon, Spp, SppL, Spps, Sps1, Sps2, Spt, Spt-I, Spt20, spt4,
Spt5, Spt6, Spt7, Spx, sqd, sqh, squ, sra, Sras, Src42A, Src64B, SREBP, Srg3, srl, Srlp, Srp14, Srp19, Srp54, Srp54k, Srp68, Srp72, Srp9, SrpRalpha, Srrm1, Srrm234,
Srx, Sry-alpha, Sry-beta, Sry-delta, Ssadh, Ssb-c31a, Ssdp, Sse, ssh, Ssl1, ssp, ssp2, ssp3, SsRbeta, Ssrp, sstn, Ssu72, ssx, sta, stas, Stat92E, stau, stc, stck, ste24a,
step, sti, stil, Stim, Sting, Stip1, stl, Stlk, stmA, Stoml2, strat, Strip, Strump, Stt3A, Stt3B, STUB1, sturkopf, stwl, stx, Su(dx), su(f), Su(fu), Su(H), su(Hw), Su(P),
su(sable), Su(Tpl), Su(var)2-10, Su(var)2-HP2, Su(var)205, Su(var)3-3, Su(var)3-7, su(w[a]), Su(z)12, sub, sug, Sulf1, Sumo, sun, superdeath, Sur-8, Surf4, Surf6, sut1, SuUR, Suv3, Svil, svr, sw, swa,
SWIP, Swip-1, swm, sws, Swt1, sxc, Sxl, Syb, syd, Sym, Syn2, Synd, Syngr, Synj, Sys1, Syt14, Syx13, Syx16, Syx17, Syx18, Syx1A, Syx6, Syx7, T48, Tab2,
tacc, Taf1, Taf10, Taf10b, Taf11, Taf12, Taf13, TAF1B, TAF1C-like, Taf2, Taf3, Taf4, Taf5, Taf6, Taf7, Taf8, Taf9, Tailor, Tak1, Taldo, tamo, Tango10, Tango11, Tango2, Tango5,
Tango6, Tango9, tank, tant, Tao, Tapdelta, Targ3, Task7, Tasp1, tay, Taz, Tbc1d15-17, Tbc1d22, TBC1D23, TBC1D5, Tbc1d8-9, Tbca, Tbce, Tbp, TBPH, Tcs3, Tcs4, Tctp, Tdg, Tdrd3,
tea, tef, tefu, tej, Tes, tex, TFAM, Tfb1, Tfb4, Tfb5, TfIIA-L, TfIIA-S, TfIIEalpha, TfIIFalpha, TfIIS, Tg, Tgi, tgo, Tgs1, TH1, THADA, THG, tHMG1, tHMG2, thoc5,
thoc6, thr, ThrRS, Tif-IA, Tim10, Tim17b, Tim23, Tim8, Tim9a, timeout, tinc, Tip60, Tis11, tko, tkv, Tlk, Tm1, TM9SF2, TM9SF3, TM9SF4, Tmem131, Tmem18, Tmem214, Tmem43, Tmep,
Tmf, tmod, Tmtc3, Tmx3, Tnks, Tnpo, Tnpo-SR, toc, tok, Tom20, Tom40, Tom7, Tom70, Tomosyn, Top1, Top2, Top3beta, TORIP, tos, TP53INP, TpnC73F, TppII, Tpr2, Tpst, Tpt,
tra, tra2, tral, TRAM, Trap1, trbd, trc, Trc8, trem, Trf, Trf2, Trf4-1, trio, Trissin, Trl, Trm7-32, Trmt112, Trmt61, tRNA:Ala-AGC-2-8, tRNA:Gly-TCC-1-2, tRNA:His-GTG-1-2, tRNA:His-GTG-1-3, tRNA:Pro-CGG-2-3, tRNA:Trp-CCA-2-2, tRNA:Trp-CCA-2-4,
tRNA:Trp-CCA-2-6, Trp1, Trpgamma, TrpRS, trr, Trs20, trsn, trus, trx, Trxr1, Try29F, Ts, Tsc1, Tsen2, Tsen34, Tsen54, Tsf2, TSG101, Tsp26A, Tsp39D, Tsp42Ed, Tsp42Ee, Tsp86D, Tsp96F, tsr,
Tsr1, tsu, Ttc1, Ttc19, Ttd14, tth, TTLL12, TTLL4A, TTLL4B, TTLL5, ttm50, ttv, tty, tub, tud, Tudor-SN, tum, tun, Tusp, tweek, twf, twin, twr, tws, Txl,
tyf, tyn, tzn, U2A, U2af38, U2af50, U3-55K, U4-U6-60K, Uba1, Uba2, Uba3, Uba5, Ubc2, Ubc4, Ubc6, Ubc7, UbcE2H, UbcE2M, Ube3a, Ube4A, Ube4B, Ubi-p5E, Ubi-p63E, ubl, UBL3,
Ublcp1, Ubqn, Ubr1, Ubr3, Uch, Uch-L5, Uck, Ucp4A, udd, udt, Uev1A, Ufc1, Ufd1, Ufd4, Ufl1, Ugalt, Ugt316A1, Ugt35D1, Uhg1, Uhg2, Uhg3, Uhg4, Uhg5, Uhg8, Ulp1,
unc, unc-104, Unc-115a, unc-119, unc-13, unc-5, Unc-76, uncNacbeta, und, unk, Unr, Upf1, Upf2, upSET, UQCR-11, UQCR-14, UQCR-6.4, UQCR-C1, UQCR-C2, UQCR-Q, Urod, Uros1, Use1, ush, Usp1,
Usp10, Usp12-46, Usp14, Usp15-31, Usp16-45, Usp2, Usp20-33, Usp30, Usp32, Usp39, Usp47, Usp5, Usp7, Utx, Uxt, uzip, ValRS, Vamp7, Vang, vap, Vap33, vari, vas, Vav, velo,
vers, Vha100-2, Vha13, Vha14-1, Vha16-1, Vha16-5, Vha26, Vha36-1, Vha55, Vha68-1, Vha68-2, VhaAC39-1, VhaAC45, VhaM9.7-a, VhaM9.7-b, VhaM9.7-c, VhaPPA1-1, VhaSFD, Vhl, viaf, vib, vig, vig2, vih, vimar,
Vinc, vir, vis, vlc, Vlet, vls, Vml, vnc, Vps11, Vps13D, Vps16A, Vps16B, Vps2, Vps20, Vps24, Vps26, Vps28, Vps29, Vps33B, Vps35, Vps36, Vps39, Vps4, Vps45, Vps52,
Vps53, Vps60, Vps8, vret, Vrp1, vsg, Vsp37A, Vta1, vtd, Vti1a, wac, wake, wap, wapl, WASp, waw, Wbp2, wcd, wcy, wda, wdb, wde, Wdfy2, wdn, Wdr24,
Wdr33, Wdr62, WDR79, Wdr82, Wdr92, wds, Wee1, wfs1, wge, wkd, wmd, Wnk, woc, wol, wrd, wrm1, wrm2, WRNexo, wts, wuho, wus, X11L, x16, Xbp1, Xe7,
xit, XNP, Xpac, Xpd, XRCC1, yata, yellow-f2, yem, Yeti, Yip1d1, yki, Ykt6, YL-1, YME1L, Yod1, Ype, Ypel, yps, yrt, Ythdc1, Ythdf, ytr, z, Zaf1, ZAP3,
Zasp66, ZC3H3, Zdhhc8, zetaCOP, zf30C, Zfrp8, Zif, Zip102B, Zip48C, Zip88E, Zip99C, ZIPIC, Ziz, Zmynd8, Zn72D, ZnT49B, ZnT63C, ZnT77C, zpg, Zpr1, zuc, Zwilch, Zyx
